# protein lipoylation (GO:0009249)

Organism: Homo sapiens
Source: miEAA, GO Annotations indirect mature

microRNAs (4):
hsa-miR-198, hsa-miR-421, hsa-miR-615-3p, hsa-miR-708-5p
